Gene list: PMC4384327-12859 2014 432 MOESM6 ESM.pdf-1-MAPK1 MAPK1
Species: Homo sapiens
Database: Enrichr library Rummagene kinases
Study: PMC4384327
Set type: gene sets mined from supplementary tables of open-access papers
Resource: https://rummagene.com/

Genes (66):
AR, BCAR1, BCL6, BRCA2, BUB1B, CD81, CD99, CFLAR, CSNK2A1, CSNK2A3, CTNNB1, DYNC1H1, ELF3, ESR1, EWSR1, FLNA, GSK3B, HDAC2, HSF1, HSPA4, HSPA8, HSPD1, KPNA2, LMNA, MAPK14,
MAPK8, MAPT, MCM7, MNAT1, MTA1, NHERF1, NSF, PAFAH1B1, PCNT, PDGFRB, PDIA3, PIAS2, PIK3R1, PSMA5, PSMB8, PSMD10, PSMD6, RACGAP1, RAD51, RARA, RBBP4, RBL1, RIF1, RUVBL1, SET,
SETSIP, SMARCC1, STAT2, STXBP1, SUMO1, SYVN1, TBK1, TERF2, TFAP2A, TMPO, TOP2A, TUBB, TUBG1, UBB, UNG, XRCC5
